# STAT5B (signal transducer and activator of transcription 5B)

Organism: Homo sapiens
Source: ChEA3 tissue library, upper GI
Content: genes co-expressed with the factor in samples of this tissue

Co-expressed genes (300):
RP11-514O12.4, DNM1P47, FZD4, TMEM170B, RP5-877J2.1, PODXL, RBMX, RP11-540D14.8, TACR2, CTD-2554C21.1, TGFBR1, GIMAP8, MTND4LP30, MRC1, NR2C2, PLB1, PKHD1L1, PIGCP1, TLDC2, RPL23A, C3, RABGGTB, PKD1P5, CTD-3138B18.4, PDCD6IPP1,
RPS4XP22, SLC43A3, BMPR1AP1, CILP, PPP1R14D, AGTR1, ACP2, NLRP6, NPIPB8, CPNE9, AC007325.3, AC023491.1, ANKRD26P4, CTD-2015B23.2, PGGT1BP1, RP11-26H16.4, TGM7, PROS2P, HNRNPKP2, LRP1, RP4-781L3.1, TAS1R1, TRO, RPTN, CORO6,
HPS6, TMSB4Y, IL18R1, PIK3R5, FCRLB, C4B_2, ADCY9, EEF1A1P3, LY75-CD302, PCGF5, DDX39B, ITGAM, HIPK3, HERC2P10, EEF1A1P5, RP4-725G10.3, FOXO3B, BLTP3A, VIT, RP11-701H24.9, RPS10P3, ACP5, KCNG3, ZNF319, LAMA2,
IL6R, BBC3, MUS81, FCGR2C, NOP56, KCNAB1, DNASE1L1, SAP30L, SYNE3, RPL23AP17, ZNF75A, MROH7-TTC4, CDS2, ZNF324B, LONRF3, GBP2, TGFBR2, PKD1P1, CSF2RB, DPY19L1P2, AOX1, IPO7P1, CD163, CHADL, PANX1,
NOP58, ADD1, GPAT3, TPI1P1, F13A1, PCDHGA7, KDR, SETDB1, GCH1, TCAF1P1, SIAE, POM121B, DKC1, SYS1-DBNDD2, GNPTAB, RAB11FIP3, SCAND3, RAPH1, PALLD, FEM1B, SH3PXD2B, IGF2R, ITGAV, EIF4EBP2, RP4-775C13.1,
IRAK3, F8, KCNMA1, FMN1, FSD2, ZC3H11B, FBXO31, TMC5, WBP1, TNFRSF10D, UBAP2, P2RX1, MOGS, ATP8B2, HSPG2, PIK3R3, PLXNA4, P2RY12, AL513122.2, PTPRB, IL24, GUCA1B, IQSEC1, GJD3, RPL6P27,
CYP2D8P, KLF13, PRUNE2, HTT, PTPN18, FSHR, CMKLR1, DOCK11, RP11-295B17.6, RAP2CP1, MPRIPP1, GPX3, LGMNP1, VWF, SPATA31F1, NOP53, OR13D1, MAPK9, NUS1P3, CDC5L, ACTN4P1, GNL3, LATS2, RP11-173E2.1, UBAP2L,
SLC10A6, NIF3L1, AC104131.1, MAT2A, KLHL2P1, PTPRS, CPA3, RHOQP3, RPS13P2, ICAM5, TMEM63C, F8A2, EDEM1, MAMDC2, CCAR1, STARD8, NDST2, ABL1, ATL2, GNLY, ARHGAP10, VMP1, KLHL11, RP11-295K3.1, SERPINA5,
NACC2, UBE4B, PITX2, HSPB7, DOCK1, AC009065.1, TMTC1, RPL7P9, HAUS6P1, FASTKD4, NPM1P14, SUSD1, CSKMT, TRIM39, LNPEP, HNRNPLP2, NDUFS7, SGMS2, VPS13D, PPP1R12B, CRY2, ADAM15, EEF1A1P14, ZFYVE9, SSH2,
RNF169, AC090498.1, PRELP, SLC36A1, MS4A6A, PPP1R16B, ITGA5, TEX101, C4A, TMEM229B, TACC1, AGO2, GSN, PVRIG, HMGN2P3, MTHFR, SORBS1, RP11-805F19.4, FAM120A2P, RANBP1, AP000563.2, TLR4, ZMYM2, TMEM107, KBTBD4,
TNXB, SUN2, B3GALT4, FOSL2, ZNF106, ARRDC2, ACTN1, NRGN, ZYX, PRDM8, PDK4, RASSF5, PLPP7, CAMTA2, RCC2P4, PAQR5, DOCK6, NUS1P1, HLA-E, MSRB1, AC007318.5, CCN3, SPPL2B, NT5DC3, ATL3,
DUSP3, ZBTB47, RP11-174O3.3, PPP1R12C, LAMC1, WDFY3, TLN1, H4C16, RACK1, MFHAS1, RNF213, UBR4, FPR3, CD5, BCL6, C2orf42, HS6ST1P1, AC069368.3, MAP3K5, GOLGA3, CTC1, GIMAP1, TAF1D, SLC6A6, TESK1
